Gene group: Insulin-like peptides (ILP)
Species: Drosophila melanogaster
Database: FlyBase gene groups
Identifier: FBgg0000048
Parent terms: subgroup of Receptor ligands (RLIG)

Members (8):
- Ilp1 (Insulin-like peptide 1)
- Ilp2 (Insulin-like peptide 2)
- Ilp3 (Insulin-like peptide 3)
- Ilp4 (Insulin-like peptide 4)
- Ilp5 (Insulin-like peptide 5)
- Ilp6 (Insulin-like peptide 6)
- Ilp7 (Insulin-like peptide 7)
- Ilp8 (Insulin-like peptide 8)
